Organism: Homo sapiens
Source: miEAA, NPInter mature

microRNAs (56):
- hsa-miR-101-3p
- hsa-miR-105-3p
- hsa-miR-1244
- hsa-miR-1278
- hsa-miR-130b-3p
- hsa-miR-132-3p
- hsa-miR-136-3p
- hsa-miR-138-2-3p
- hsa-miR-144-3p
- hsa-miR-149-3p
- hsa-miR-151a-3p
- hsa-miR-151b
- hsa-miR-15a-3p
- hsa-miR-15b-3p
- hsa-miR-19b-1-5p
- hsa-miR-20a-3p
- hsa-miR-212-3p
- hsa-miR-218-1-3p
- hsa-miR-218-2-3p
- hsa-miR-23a-3p
- hsa-miR-23b-3p
- hsa-miR-24-2-5p
- hsa-miR-296-3p
- hsa-miR-299-3p
- hsa-miR-302c-3p
- hsa-miR-3064-3p
- hsa-miR-3065-3p
- hsa-miR-3120-3p
- hsa-miR-3144-3p
- hsa-miR-3167
- hsa-miR-338-3p
- hsa-miR-365a-3p
- hsa-miR-3666
- hsa-miR-423-3p
- hsa-miR-4275
- hsa-miR-4301
- hsa-miR-454-3p
- hsa-miR-483-3p
- hsa-miR-487b-3p
- hsa-miR-511-5p
- hsa-miR-541-3p
- hsa-miR-542-3p
- hsa-miR-545-3p
- hsa-miR-548c-3p
- hsa-miR-551b-3p
- hsa-miR-592
- hsa-miR-629-3p
- hsa-miR-641
- hsa-miR-6504-3p
- hsa-miR-665
- hsa-miR-764
- hsa-miR-770-5p
- hsa-miR-875-3p
- hsa-miR-876-5p
- hsa-miR-877-3p
- hsa-miR-96-3p

microRNA set: RRM1
